Organism: Mus musculus
Source: Mouse Genome Informatics, Mammalian Phenotype annotations of single-gene genotypes

Genes whose perturbation gives this phenotype (1):
- Hax1 (HCLS1 associated X-1): Hax1<tm1Jni>/Hax1<tm1Jni> PMID:18288109

Phenotype: adipsia
failure to drink
Identifier: MP:0001428
Parent terms: is a abnormal drinking behavior
